# glycine decarboxylation via glycine cleavage system

Organism: Xenopus laevis
Source: Gene Ontology annotations
Aspect: biological process
Evidence codes: IEA electronic annotation

The chemical reactions and pathways resulting in the breakdown of glycine by oxidative cleavage to carbon dioxide, ammonia, and a methylene group, mediated by enzymes of the glycine cleavage complex.

Genes annotated directly (1):
- gcsh.L (glycine cleavage system protein H (aminomethyl carrier) L homeolog): acts upstream of or within, IEA

Identifier: GO:0019464
Parent terms: is a glycine catabolic process
